# Benign neoplasm of sweat gland

Organism: Homo sapiens
Source: DisGeNET, all sources
Class: Neoplastic Process

Score below 0.1, mostly text-mined (9):
CEACAM5, EWSR1, MME, POU5F1, VIM, PAX8, NAPSA, CRTC3, MAML2

UMLS: C0684354
